obsolete farnesyl diphosphate biosynthetic process, mevalonate pathway
Candida dubliniensis CD36, Gene Ontology annotations

OBSOLETE. The pathway that converts acetate, in the form of acetyl-CoA, to farnesyl diphosphate (FPP) through a series of mevalonate intermediates. Farnesyl diphosphate is an important substrate for other essential pathways, such as biosynthesis of sterols.

Identifier: GO:0010142
Synonyms: farnesyl diphosphate anabolism, mevalonate pathway; farnesyl diphosphate formation, mevalonate pathway; farnesyl diphosphate synthesis, mevalonate pathway; isoprenoid pathway
Aspect: biological process
Evidence codes: IEA electronic annotation

Genes annotated directly (2):
- ERG13 (hydroxymethylglutaryl-CoA synthase): acts upstream of or within, IEA
- CD36_25670 (trans-hexaprenyltranstransferase): acts upstream of or within, IEA
